# DDX39B

Organism: Homo sapiens
Source: miEAA, NPInter precursor

microRNAs (3):
- hsa-mir-122
- hsa-mir-148a
- hsa-mir-148b
